Phenotype: abolished protein localization to lateral cortical node, with protein distributed in plasma membrane or cortex
Species: Schizosaccharomyces pombe
Database: PomBase single-locus phenotype annotations
Description: A cell phenotype observed in the vegetative growth phase of the life cycle in which the localization of a protein to Skb1-containing lateral cortical nodes is abolished, and the protein is instead detected distributed throughout the plasma membrane and/or cell cortex.
Identifier: FYPO:0003715
Synonyms: abolished protein localisation to lateral cortical node, with protein distributed in plasma membrane or cortex; abolished protein localization to lateral cortical node, with protein distributed in plasma membrane or cortex, during vegetative growth; protein localization to lateral cortical node abolished, with protein distributed in plasma membrane or cortex
Parent terms: is a abolished protein localization to lateral cortical node

Genes whose perturbation gives this phenotype (2):
- slf1 (protein Slf1): slf1-C (partial_amino_acid_deletion, Not assayed or wild type, microscopy) PMID:25009287
- skb1 (protein arginine N-methyltransferase Skb1): skb1-slf1C (fusion_or_chimera, Not assayed or wild type, microscopy) PMID:25009287; skb1delta (deletion, microscopy) PMID:25009287
